Organism: Canis lupus familiaris
Source: Gene Ontology annotations
Aspect: cellular component
Evidence codes: IBA biological aspect of ancestor; IEA electronic annotation

Genes annotated directly (3):
- RYR2 (ryanodine receptor 2): is active in, IBA | located in, IEA
- RYR3 (ryanodine receptor 3): is active in, IBA | located in, IEA
- RYR1 (ryanodine receptor 1): is active in, IBA | located in, IEA

Genes annotated directly: located in, IEA (5):
DMTN, GABARAP, JPH4, PSEN1, TH

Further genes annotated to more specific terms (7):
- AQP8 (aquaporin 8)
- FTCD (formimidoyltransferase cyclodeaminase)
- NAPEPLD (N-acyl phosphatidylethanolamine phospholipase D)
- PGRMC1 (progesterone receptor membrane component 1)
- PGRMC2 (progesterone receptor membrane component 2)
- STX17 (syntaxin 17)
- TTYH1 (tweety family member 1)

GO term: smooth endoplasmic reticulum
The smooth endoplasmic reticulum (smooth ER or SER) has no ribosomes attached to it. The smooth ER is the recipient of the proteins synthesized in the rough ER. Those proteins to be exported are passed to the Golgi complex, the resident proteins are returned to the rough ER and the lysosomal proteins after phosphorylation of their mannose residues are passed to the lysosomes. Glycosylation of the glycoproteins also continues. The smooth ER is the site of synthesis of lipids, including the phospholipids. The membranes of the smooth ER also contain enzymes that catalyze a series of reactions to detoxify both lipid-soluble drugs and harmful products of metabolism. Large quantities of certain compounds such as phenobarbital cause an increase in the amount of the smooth ER.
Identifier: GO:0005790
Synonyms: SER; smooth ER
Parent terms: is a endoplasmic reticulum
Child terms with annotated genes: smooth endoplasmic reticulum membrane (7)
